Organism: Drosophila melanogaster
Source: Alliance of Genome Resources curated wild-type expression

Genes expressed here (97):
- robl62A (robl62A): (adult stage, RNA in situ) PMID:19755484; (spermatogenesis, RNA in situ) PMID:19755484
- ProtB (Protamine B): (adult stage, RNA in situ) PMID:20138392
- Mst36Fa (Male-specific transcript 36Fa): (spermatogenesis, RNA in situ) PMID:20726908
- Actbeta (Activin-beta): (larval stage, RNA in situ) PMID:18820452; (adult stage, RNA in situ) PMID:18820452
- CG4480 (uncharacterized protein): (adult stage, RNA in situ) PMID:20138392
- spag4 (sperm-associated antigen 4): (spermatogenesis, in situ reporter) PMID:20647369
- spd-2 (spindle defective 2): (adult stage, immunohistochemistry) PMID:17919907
- whip (whipple): (spermatogenesis, RNA in situ) PMID:20010932; (adult stage, RNA in situ) PMID:20010932; 1 more
- wa-cup (walker cup): (spermatogenesis, RNA in situ) PMID:18434411
- mbl (muscleblind): (spermatogenesis, in situ reporter) PMID:25294943
- c-cup (calcutta cup): (spermatogenesis, RNA in situ) PMID:18434411
- aly (always early): (adult stage, RNA in situ) PMID:15084455; (spermatogenesis, RNA in situ) PMID:15084455
- hale (hale-bopp): (spermatogenesis, RNA in situ) PMID:18434411
- ms(2)29F: (adult stage, in situ reporter) PMID:22543869
- Rab11 (Rab11): (adult stage, immunohistochemistry) PMID:17914057
- Dgkepsilon (Diacyl glycerol kinase epsilon): (adult stage, RNA in situ) PMID:11336805; (spermatogenesis, RNA in situ) PMID:11336805
- fest (wurstfest): (adult stage, in situ reporter) PMID:26443637
- Usf (Usf): (spermatogenesis, immunohistochemistry) PMID:22425977; (adult stage, immunohistochemistry) PMID:22425977
- sm (smooth): (spermatogenesis, in situ reporter) PMID:25294943
- ZAP3 (ZAP3): (spermatogenesis, in situ reporter) PMID:25294943
- eIF4E1 (eukaryotic translation initiation factor 4E1): (adult stage, immunohistochemistry) PMID:25849588; (spermatogenesis, immunohistochemistry) PMID:25849588
- s-cup (stanley-cup): (spermatogenesis, RNA in situ) PMID:18434411
- ps (pasilla): (spermatogenesis, in situ reporter) PMID:25294943
- me31B (maternal expression at 31B): (spermatogenesis, immunohistochemistry) PMID:18652574; (adult stage, immunohistochemistry) PMID:18652574
- soti (scotti): (spermatogenesis, RNA in situ) PMID:18434411
- dany (distal antenna-young): (adult stage, in situ reporter) PMID:27436041
- sowi (solwind): (spermatogenesis, RNA in situ) PMID:18434411
- Fs (Follistatin): (pharate adult stage P12, RNA in situ) PMID:18077144; (larval stage, RNA in situ) PMID:18077144; 29 more
- CG3927 (uncharacterized protein): (adult stage, RNA in situ) PMID:17360778; (adult stage, RNA in situ) PMID:27529784; 1 more
- swif (swift-tuttle): (spermatogenesis, RNA in situ) PMID:18434411
- glob3 (globin 3): (adult stage, RNA in situ) PMID:22429626
- CG3330 (uncharacterized protein): (adult stage, RNA in situ) PMID:17360778; (spermatogenesis, RNA in situ) PMID:17360778
- heph (hephaestus): (adult stage, immunohistochemistry) PMID:20616016
- Trx2 (Thioredoxin 2): (adult stage, immunohistochemistry) PMID:14579129
- CG15278 (uncharacterized protein): (adult stage, RNA in situ) PMID:20138392
- larp (La related protein): (spermatogenesis, immunohistochemistry) PMID:17951964
- Marf (Mitochondrial assembly regulatory factor): (adult stage, RNA in situ) PMID:12128227; (spermatogenesis, RNA in situ) PMID:12128227
- alphaCOP (Coat Protein (coatomer) alpha): (spermatogenesis, immunohistochemistry) PMID:22553212; (adult stage, immunohistochemistry) PMID:22553212
- DCP1 (Decapping protein 1): (adult stage, immunohistochemistry) PMID:18652574; (spermatogenesis, immunohistochemistry) PMID:18652574; 2 more
- CG33309 (uncharacterized protein): (adult stage, RNA in situ) PMID:20138392
- tbrd-3 (testis-specifically expressed bromodomain containing protein-3): (adult stage, immunohistochemistry) PMID:25251222
- knon (knotted onions): (spermatogenesis, in situ reporter) PMID:28335714
- h-cup (heineken-cup): (spermatogenesis, RNA in situ) PMID:18434411
- pcm (pacman): (spermatogenesis, immunohistochemistry) PMID:18652574; (adult stage, immunohistochemistry) PMID:18652574
- tomb (tombola): (adult stage, RNA in situ) PMID:17360778; (adult stage, immunohistochemistry) PMID:17360778; 2 more
- bb8 (big bubble 8): (adult stage, RNA in situ) PMID:27529784; (adult stage, in situ reporter) PMID:27529784
- m-cup (mann-cup): (spermatogenesis, RNA in situ) PMID:18434411
- Mst36Fb (Male-specific transcript 36Fb): (spermatogenesis, RNA in situ) PMID:20726908
- eIF4G1 (eukaryotic translation initiation factor 4G1): (spermatogenesis, immunohistochemistry) PMID:25849588; (adult stage, immunohistochemistry) PMID:25849588
- coil (coilin): (third instar larval stage, immunohistochemistry) PMID:19158395
- Rbp4 (RNA-binding protein 4): (adult stage, in situ reporter) PMID:26443637
- uri (unconventional prefoldin RPB5 interactor): (adult stage, immunohistochemistry) PMID:18412953; (adult stage, RNA in situ) PMID:18412953
- t-cup (tetleys-cup): (spermatogenesis, RNA in situ) PMID:18434411
- lola (longitudinals lacking): (spermatogenesis, RNA in situ) PMID:23159836; (adult stage, RNA in situ) PMID:23159836
- Hrb98DE (Heterogeneous nuclear ribonucleoprotein at 98DE): (spermatogenesis, in situ reporter) PMID:25294943
- fzo (fuzzy onions): (spermatogenesis, RNA in situ) PMID:12128227; (adult stage, RNA in situ) PMID:12128227
- ProtA (Protamine A): (adult stage, RNA in situ) PMID:20138392
- TrxT (Thioredoxin T): (adult stage, RNA in situ) PMID:15084455; (spermatogenesis, RNA in situ) PMID:15084455
- orb (oo18 RNA-binding protein): (spermatogenesis, RNA in situ) PMID:18434411
- tomboy40 (tomboy40): (spermatogenesis, RNA in situ) PMID:15304338; (adult stage, RNA in situ) PMID:15304338
- r-cup (ryder cup): (spermatogenesis, RNA in situ) PMID:18434411
- aust (australin): (adult stage, immunohistochemistry) PMID:18268101
- d-cup (davis-cup): (spermatogenesis, RNA in situ) PMID:18434411
- glob2 (globin 2): (adult stage, RNA in situ) PMID:22429626
- spaw (spacewatch): (spermatogenesis, RNA in situ) PMID:18434411
- sqd (squid): (spermatogenesis, in situ reporter) PMID:25294943
- tbrd-1 (testis-specifically expressed bromodomain containing protein-1): (adult stage, immunohistochemistry) PMID:25251222
- cola (comas sola): (spermatogenesis, RNA in situ) PMID:18434411
- eIF4E3 (eukaryotic translation initiation factor 4E3): (adult stage, immunohistochemistry) PMID:25849588; (spermatogenesis, immunohistochemistry) PMID:25849588
- aub (aubergine): (adult stage, immunohistochemistry) PMID:20980675
- Trf2 (TATA box binding protein-related factor 2): (spermatogenesis, immunohistochemistry) PMID:17015475
- Tbp (TATA binding protein): (spermatogenesis, immunohistochemistry) PMID:17015475
- E(z) (Enhancer of zeste): (adult stage, immunohistochemistry) PMID:21610025
- tomboy20 (tomboy20): (adult stage, RNA in situ) PMID:15304338; (spermatogenesis, RNA in situ) PMID:15304338
- PpY-55A (Protein phosphatase Y at 55A): (adult stage, RNA in situ) PMID:20632030
- tbrd-2 (testis-specifically expressed bromodomain containing protein-2): (adult stage, in situ reporter) PMID:25251222
- Hml (Hemolectin): (adult stage, RNA in situ) PMID:19755484; (spermatogenesis, RNA in situ) PMID:19755484
- Mzt1 (Mitotic spindle organizing protein 1): (spermatogenesis, in situ reporter) PMID:29983314
- mars (mars): (spermatogenesis, transcript expression) PMID:15261830; (adult stage, transcript expression) PMID:15261830
- nonA (no on or off transient A): (spermatogenesis, in situ reporter) PMID:25294943
- p-cup (presidents-cup): (spermatogenesis, RNA in situ) PMID:18434411
- hubl (hug-bell): (spermatogenesis, RNA in situ) PMID:18434411
- Pglym87 (Phosphoglyceromutase 87): (spermatogenesis, RNA in situ) PMID:18434411
- f-cup (flyers-cup): (spermatogenesis, RNA in situ) PMID:18434411
- gammaCOP (Coat Protein (coatomer) gamma): (adult stage, in situ reporter) PMID:22553212; (spermatogenesis, in situ reporter) PMID:22553212; 2 more
- w-cup (world cup): (spermatogenesis, RNA in situ) PMID:18434411
- blanks (blanks): (adult stage, immunohistochemistry) PMID:21300896
- Rcd-1r (Rcd-1 related): (adult stage, in situ reporter) PMID:22543869; (adult stage, RT-PCR) PMID:22543869
- boly (borrelly): (spermatogenesis, RNA in situ) PMID:18434411
- wuc (Wake-up-call): (adult stage, RNA in situ) PMID:21570388; (spermatogenesis, immunohistochemistry) PMID:21570388; 2 more
- topi (matotopetli): (spermatogenesis, RNA in situ) PMID:15084455; (adult stage, RNA in situ) PMID:15084455
- schuy (schumacher-levy): (spermatogenesis, RNA in situ) PMID:18434411
- comr (cookie monster): (spermatogenesis, RNA in situ) PMID:15084455; (adult stage, RNA in situ) PMID:15084455
- Prosalpha3 (Proteasome alpha3 subunit): (spermatogenesis, in situ reporter) PMID:12421421
- sunz (sungrazer): (spermatogenesis, RNA in situ) PMID:18434411
- bam (bag of marbles): (spermatogenesis, RNA in situ) PMID:23154414
- CG8349 (uncharacterized protein): (adult stage, RNA in situ) PMID:15084455; (spermatogenesis, RNA in situ) PMID:15084455

Further genes annotated to more specific terms (4):
CG11700, sau, Ste12DOR, vib

Structure: primary spermatocyte
Male germ cells of the 16-cell cyst from the end of the S-phase that precedes meiosis I to the end of meiosis I. This S-phase occurs very early in the 16-cell cyst stage so almost all 16 cell cysts are at the primary spermatocyte stage.
Identifier: FBbt:00005286
Parent terms: is a spermatocyte; part of primary spermatocyte cyst
Child terms with annotated genes: meiotic primary spermatocyte (5); polar primary spermatocyte (5); mature primary spermatocyte (5)
